Noonan syndrome
Saccharomyces cerevisiae S288C, Alliance of Genome Resources disease annotations

A RASopathy that is characterized by mildly unusual facial features, short stature, heart defects, bleeding problems, skeletal malformations, and many other signs and symptoms.

Identifier: DOID:3490
Synonyms: familial Turner syndrome; female pseudo Turner syndrome; male Turner's syndrome; Male Turner Syndrome; Noonan's syndrome; Noonan Ehmke Syndrome
Parent terms: is a monogenic disease; is a RASopathy; is a congenital heart disease; is a connective tissue disease; is a Craniofacial Abnormalities
Child terms with annotated genes: Noonan syndrome 3 (2); Noonan syndrome 4 (1); Noonan syndrome 9 (1); neurofibromatosis-Noonan syndrome (2); Noonan syndrome 13 (2); Noonan syndrome 12 (2); Noonan Like Syndrome (1)
Evidence codes: IEA electronic annotation

Associated genes (2):
- CDC25 (Ras family guanine nucleotide exchange factor CDC25): implicated via orthology, IEA based on SOS1 (Hsa)
- SAS3 (histone acetyltransferase): implicated via orthology, IEA based on Kat6b (Mmu)

Further genes annotated to more specific terms (7):
- FUS3 (mitogen-activated serine/threonine-protein kinase FUS3)
- GLC7 (type 1 serine/threonine-protein phosphatase catalytic subunit GLC7)
- IRA1 (GTPase-activating protein IRA1)
- IRA2 (Ras GTPase activating protein IRA2)
- KSS1 (mitogen-activated serine/threonine-protein kinase KSS1)
- RAS1 (Ras family GTPase RAS1)
- RAS2 (Ras family GTPase RAS2)
